Transcription factor: SP110 (SP110 nuclear body protein)
Species: Homo sapiens
Database: TransmiR v3, ChIP-seq

Level 1: binding at a predicted promoter (4):
- hsa-mir-12136
- hsa-mir-4503
- hsa-mir-4793
- hsa-mir-7-3
